ISLR
Homo sapiens, Enrichr library BioPlex 2017

Set type: proteins that physically interact with the named protein or belong to its complex
Resource: http://bioplex.hms.harvard.edu/

Genes (39):
ACOT9, ARSK, ATP13A3, BCKDK, CACNA2D1, CDC6, CERCAM, CHSY3, CNPY3, CNPY4, DDX11L8, GALNS, GCNT1, GPC3, GPD1L, LMLN, LRRC40, MTG1, NEK4, PGAP1, RHOBTB3, RTEL1, SETX, SGPL1, SLC10A7,
SLC25A20, SLC25A4, SLC25A6, SPG7, TEX264, TMEM39B, TUBA4A, TUBB3, TUBB4A, TUBB8, USP3, XRCC3, ZNF562, ZRANB3
